Organism: Homo sapiens
Source: UniBind robust binding sites (part 3 of 3)
Method: ChIP-seq peaks with a well-placed motif match, within 1000 bases of a transcription start site; from most of the collection's experiments

Genes with a site, most supported first, continued:
IPO4, AL136295.17, TM9SF1, ENSG00000288820, TINF2, ENSG00000289979, PRKD1, ENSG00000287142, HECTD1, ENSG00000258655, NPAS3, SPTSSA, NFKBIA, SLC25A21, SLC25A21-AS1, FOXA1, SEC23A, SEC23A-AS1, FBXO33, LOC105370460, DORIP1, ENSG00000258633, KLHDC1, MAP4K5, ATL1,
SAV1, ENSG00000289866, ERO1A, AL139317.3, FERMT2, AL352979.4, CGRRF1, MAPK1IP1L, FBXO34, FBXO34-AS1, RTN1, C14orf39, PPP2R5E, ENSG00000261242, ZBTB25, ZBTB1, FUT8, ENSG00000276116, PLEK2, PIGH, SRSF5, SLC8A3, PCNX1, AC004825.2, RBM25,
ENSG00000258813, RIOX1, ACOT6, ZNF410, EIF2B2, MLH3, ZC2HC1C, TMED10, AL691403.2, ENSG00000259687, JDP2, ENSG00000259319, ENSG00000289918, CIPC, ENSG00000259164, TMED8, SAMD15, ADCK1, CEP128, ENSG00000284959, AL136040.2, STON2, PTPN21, FOXN3, FOXN3-AS1,
CALM1, ENSG00000279286, LGMN, ITPK1, PPP4R4, ATG2B, GSKIP, AK7, EML1, YY1, ENSG00000258982, SLC25A29, ENSG00000289049, AL118558.3, ENSG00000289482, HSP90AA1, MOK, ANKRD9, TMEM179, AHNAK2, CLBA1, PACS2, BRF1, IGHV3-30, UBE3A,
ATP10A, ENSG00000271616, ENSG00000291258, TJP1, AC022613.2, MTMR10, ENSG00000259720, OTUD7A, GREM1, GREM1-AS1, SLC12A6, AQR, ZNF770, DPH6, DPH6-DT, THBS1, FSIP1, LOC105370941, GPR176, GPR176-DT, KNSTRN, KNL1, VPS18, MAPKBP1, STARD9,
CDAN1, TTBK2, ELL3, SERF2, EIF3J, EIF3J-DT, B2M, PATL2, AC051619.6, SQOR, SHC4, EID1, TIPE3, GLDN, MAPK6, MAPK6-DT, PIGB, PIGBOS1, TEX9, TCF12, ENSG00000285253, TCF12-DT, ADAM10, ENSG00000286897, MINDY2,
MINDY2-DT, BNIP2, ENSG00000259238, ICE2, RORA-AS1, LACTB, USP3-AS1, PPIB, PLEKHO2, ENSG00000249240, PARP16, HACD3, SMAD6, SMAD3, ENSG00000259347, CLN6, ENSG00000260007, CORO2B, ENSG00000245750, MYO9A, SENP8, PARP6, ADPGK, ADPGK-AS1, NEO1,
NPTN, AC090826.2, SCAMP5, PRMT2IP, ENSG00000246877, LOC101929408, UBE2Q2, FBXO22, TSPAN3, HMG20A, PEAK1, TBC1D2B, SH2D7, CIB2, SKIC8, AC090607.5, MESD, CFAP161, STARD5, LOC105370921, MEX3B, EFL1, SAXO2, C15orf40, ENSG00000288850,
BTBD1, MIR4515, SH3GL3, ZNF592, FANCI, POLGARF, MIR9-3, MESP1, MESP2, ARPIN, ARPIN-AP3S2, IDH2, ENSG00000259685, GDPGP1, CIB1, ENSG00000284626, IQGAP1, ENSG00000289200, ENSG00000288872, CHSY1, SELENOS, AXIN1, RAB40C, METTL26, STUB1,
STUB1-DT, JMJD8, CIAO3, SSTR5, SSTR5-AS1, UBE2I, AC120498.9, UNKL, CLCN7, TELO2, MAPK8IP3, MSRB1, TBL3, ENSG00000277602, GFER, PKD1, MIR3180-5, MLST8, E4F1, ECI1, ABCA3, ABCA17P, CEMP1, MIR3178, PDPK1,
ENSG00000260565, FLYWCH2, ENSG00000289222, FLYWCH1, ZNF213, ZNF213-AS1, LINC00921, ENSG00000290183, TIGD7, ZNF75A, TRAP1, LINC01569, HAPSTR1, SOCS1, TXNDC11, CPPED1, PARN, NTAN1, PKD1P6, AC126763.1, MIR3180-4, CEP20, VPS35L, KNOP1, IQCK,
SMG1P3, ENSG00000291073, METTL9, EEF2K, POLR3E, CDR2, CDR2-DT, UBFD1, EARS2, TNRC6A, LCMT1, LCMT1-AS1, XPO6, SH2B1, TUFM, AC009133.2, SEZ6L2, ASPHD1, TBX6, MAPK3, CD2BP2, ENSG00000260219, PHKG2, BCL7C, MIR762,
AC135048.2, ZNF668, ZNF646, HDIP1, CYLD-AS1, CHD9, IRX3, ENSG00000245694, IRX5, ENSG00000289307, CES1, AMFR, ARL2BP, TRADD, FBXL8, HSF4, NOL3, ENKD1, C16orf86, SLC12A4, NFATC3, PLA2G15, SNTB2, PDF, TERF2,
PDPR, COG4, SF3B3, MTSS2, CMTR2, LOC102723786, ZNF821, IST1, AC009053.2, PDPR2P, GLG1, LINC01229, MAFTRR, GCSH, ENSG00000260643, ENSG00000284512, CMIP, HSDL1, DNAAF1, USP10, KIAA0513, ENSG00000289551, GSE1, FOXC2, FBXO31,
MAP1LC3B, MVD, SNAI3-AS1, SPIRE2, TCF25, MC1R, TLCD3A, YWHAE, CRK, INPP5K, PITPNA-AS1, PRPF8, AC130343.2, MIR212, MIR132, TSR1, ENSG00000289388, MNT, METTL16, CLUH, AC005696.1, CCDC92B, EMC6, TAX1BP3, NCBP3,
ANKFY1, UBE2G1, MED11, AC091153.4, CAMTA2, AC004771.3, ENSG00000262678, KIF1C, INCA1, ZNF232, ZNF232-AS1, BTF3P14, MED31, C17orf100, BACC1, DVL2, SLC2A4, GPS2, NLGN2, TMEM256, ENSG00000262481, SENP3, SHBG, FXR2, RNF227,
CNTROB, TRAPPC1, PER1, ENSG00000271002, RANGRF, NTN1, ZNF18, ENSG00000289910, TTC19, ZSWIM7, NCOR1, RASD1, GID4, ATPAF2, LLGL1, AKAP10, SPECC1, TMEM11, TMEM11-DT, ENSG00000289453, MAP2K3, LINC02693, ENSG00000266673, LOC112267992, POLDIP2,
VMA12, ENSG00000258924, BLTP2, SUPT6H, SDF2, TLCD1, AC010761.6, DHRS13, NUFIP2, GIT1, CORO6, AC104564.2, BLMH, CPD, NF1, MIR4733HG, MIR4733, SUZ12, PSMD11, CDK5R1, MYO1D, MYO1D-DT, LIG3, RAD51D, SLFN13,
SLFN12L, AC243829.1, PIGW, MYO19, DHRS11, DUSP14, ENSG00000289110, SYNRG, AC243585.2, MRPL45, AC006449.2, CISD3, STARD3, GRB7, SNORD124, MIR6884, MSL1, KLHL11, ODAD4, CNP, RAB5C, ENSG00000267261, ENSG00000267658, KCNH4, CAVIN1,
AC100793.2, EZH1, PTGES3L-AARSD1, RUNDC1, PTGES3L, NBR1, ENSG00000267002, ENSG00000267340, ARL4D, LSM12, ATXN7L3, SLC25A39, LOC124904009, GPATCH8, C1QL1, NMT1, DCAKD, MAPT, EFCAB13, ENSG00000263293, SP2, ENSG00000264920, NFE2L1, NFE2L1-DT, CBX1,
UBE2Z, ENSG00000248278, PDK2, ACSF2, EPN3, TOB1, TOB1-AS1, SPAG9, MBTD1, UTP18, TOM1L1, AKAP1, AKAP1-DT, CLTC, AC091271.1, RNFT1, RNFT1-DT, LINC02875, SMARCD2, SNORD104, SNHG25, SNORA50C, ENSG00000281311, AMZ2P1, ENSG00000237854,
LOC124904048, ENSG00000291214, AMZ2, AC005332.1, ARSG, KCNJ2, KCNJ2-AS1, NHERF1, ENSG00000266036, MIR3615, NAT9, SLC38A12, CDR2L, MRPL58, ATP5PD, KCTD2, CASKIN2, TSEN54, TRIM65, AC087289.2, SPHK1, AANAT, UBE2O, JMJD6, METTL23,
TNRC6C, ENSG00000267676, SOCS3, SOCS3-DT, USP36, ENGASE, CBX8, CBX4, CCDC40, TBC1D16, GAA, RNF213, ENDOV, RNF213-AS1, AC120024.1, ENSG00000278200, ENSG00000289140, ACTG1, FAAP100, NPLOC4, TSPAN10, AC139530.1, ENSG00000262660, MRPL12, PCYT2,
RAC3, DCXR, DCXR-DT, FASN, CCDC57, HEXD, OGFOD3, RAB40B, ENSG00000289945, FN3K, TBCD, QTGAL, LINC00667, ENSG00000264575, AP001496.2, ARHGAP28, ENSG00000266441, NDUFV2, ENSG00000265257, ENSG00000288939, ANKRD12, NDUFV2-AS1, TWSG1, TWSG1-DT, AP001033.3,
RALBP1, RAB31, VAPA, NAPG, PIEZO2, MPPE1, AP001269.4, IMPA2, AFG3L2, ABHD3, RBBP8, AC090912.1, MIR4741, NPC1, LAMA3, OSBPL1A, B4GALT6, AC017100.1, RNF138, ENSG00000265008, GAREM1, LOC112268208, ZNF397, INO80C, ENSG00000267140,
ENSG00000289891, RPRD1A, ELP2, SLC39A6, ENSG00000288917, TPGS2, KIAA1328, EPG5, ATP5F1A, HAUS1, PIAS2, HDHD2, SMAD2, MBD1, ME2, ELAC1, ENSG00000267699, MBD2, WDR7, TXNL1, FECH, SEC11C, LMAN1, ZCCHC2, PHLPP1,
VPS4B, ZNF236, ZNF236-DT, TXNL4A, RBFA, AC090360.1, MIER2, MADCAM1, ENSG00000267036, FGF22, RNF126, AC004156.1, FSTL3, MED16, RNU6-9, STK11, ATP5F1D, CIRBP, PWWP3A, DAZAP1, RPS15, REEP6, PCSK4, PLK5, AC027307.1,
KLF16, AC012615.1, ADAT3, SCAMP4, CSNK1G2, IZUMO4, MOB3A, OAZ1, ENSG00000273734, SPPL2B, LSM7, THOP1, GNA11, DAPK3, PIAS4, MAP2K2, MPND, TIPE1, TICAM1, PLIN3, PTPRS, RPL36, HSD11B1L, MICOS13, NDUFA11,
VMAC, ENSG00000267314, ENSG00000267740, MLLT1, ALKBH7, TNFSF9, PEX11G, XAB2, PET100, ENSG00000268400, EVI5L, MAP2K7, AC010336.1, TIMM44, AC010336.8, ELAVL1, ENSG00000289255, KANK3, ZNF558, MBD3L1, AC008734.2, ZNF317, ZNF559, ZNF559-ZNF177, ENSG00000283108,
ENSG00000196605, ENSG00000266950, FBXL12, LOC124900430, PIN1, PIN1-DT, ANGPTL6, ICAM3, TYK2, CDC37, MIR1181, KRI1, DNM2, MIR638, CARM1, SMARCA4, KANK2, ECSIT, ZNF844, ZNF136, ZNF442, RAD23A, AC011446.3, YJU2B, EEF1DP1,
MISP3, MIR1199, ENSG00000141858, PRKACA, ENSG00000267147, DNAJB1, TECR, MIR639, ADGRE3, ZNF333, HACL2, KLF2, EPS15L1, ENSG00000289330, TMEM38A, SMIM7, ENSG00000268790, ANKLE1, COLGALT1, FCHO1, CRTC1, UPF1, PBX4, ZNF253, ZNF98,
AC011516.1, LINC01224, AC092279.1, UQCRFS1, UQCRFS1-DT, DPY19L3, DPY19L3-DT, PDCD5, AC008738.1, ENSG00000289378, UBA2, LOC124904695, ZBTB32, U2AF1L4, ENSG00000188223, PSENEN, ENSG00000267120, LRFN3, CAPNS1, ZFP14, ZNF420, AC010632.1, AC016590.1, AC016590.4, ZNF527,
TSLIG3C, ACTN4, GMFG, SAMD4B, AC011445.2, DYRK1B, PLD3, C19orf47, SERTAD3, SERTAD3-AS1, NUMBL, DMAC2, PCAT19, ZNF574, ENSG00000289115, ZNF575, ZNF283, ZNF224, ZNF227, BCAM, TOMM40, ENSG00000267282, CLASRP, OPA3, FBXO46,
SIX5, DMWD, CCDC61, MIR3190, MIR3191, BBC3, LOC124904731, CCDC9, AC008532.1, INAFM1, BICRA, BICRA-AS2, ODAD1, SPHK2, AC022154.1, NUCB1, BAX, RPL13A, JOSD2, ENSG00000269403, ZNF577, ZNF649-AS1, ZNF649, ZNF841, PPP2R1A,
ZNF320, ZNF816, ZNF816-ZNF321P, ZNF160, ZNF347, ENSG00000291131, ZNF677, PRPF31, TFPT, HSPBP1, ZNF787, ZNF444, ZNF582, ZNF582-DT, ZNF547, TRAPPC2B, ENSG00000268133, ZNF548, ENSG00000269533, ZNF749, ZNF773, TPRG1LP1, ZNF776, ZNF587, ZSCAN1,
ZSCAN18, ZNF497, ENSG00000252211, ENSG00000268230, ENSG00000269054, RPS5, MIR4754, ZNF584, ENSG00000232098, ZNF324B, ZNF324, ZBTB45, TRIM28, RN7SL525P, ENSG00000267858, ADI1, LOC124907725, RSAD2, CMPK2, ASAP2, ITGB1BP1, CPSF3, ADAM17, ENSG00000271855, GRHL1,
LOC105373422, KLF11, PDIA6, ROCK2, ENSG00000223734, SDC1, HS1BP3, PFN4, FAM228B, ENSG00000276087, SLC35F6, OST4, EMILIN1, PREB, SLC5A6, ATRAID, CAD, EIF2B4, SNX17, PPM1G, FOSL2, PPP1CB, LOC100505774, WDR43, YPEL5,
LCLAT1, EHD3, BIRC6, ENSG00000119812, FEZ2, STRN, NDUFAF7, CEBPZ, RMDN2, ATL2, ARHGEF33, LOC375196, MAP4K3, MAP4K3-DT, EML4, EML4-AS1, PRKCE, SOCS5, ENSG00000222005, TTC7A, MCFD2, MTIF2, CCDC88A, AHSA2P, USP34,
USP34-DT, B3GNT2, RN7SL211P, SLC1A4, PNO1, DNAAF10, PPP3R1, AC017083.1, GFPT1, AAK1, GMCL1, SNRNP27, MXD1, C2orf42, SPR, TPRKB, MTHFD2, AC073263.2, INO80B, INO80B-WBP1, AUP1, HTRA2, HK2, HK2-DT, POLE4,
TMSB10, TCF7L1, MAT2A, PARTICL, TMEM150A, EIF2AK3-DT, DUSP2, TMEM127, CIAO1, CNNM3, ENSG00000289135, ANKRD39, COX5B, ACTR1B, LOC124900516, VWA3B, TSGA10, AC079447.1, C2orf15, TXNDC9, EIF5B, REV1, RPL31, AC016738.1, TBC1D8,
TBC1D8-AS1, IL1R1, IL18R1, POU3F3, AC018730.1, FHL2, NCK2, LIMS1, GCC2-AS1, CCDC138, SOWAHC, MALL, NPHP1, MTLN, BCL2L11, TTL, POLR1B, AC012442.1, SLC20A1, ENSG00000237753, RABL2A, RPL23AP7, SLC35F5, ACTR3, ACTR3-AS1,
AC110769.2, EN1, TMEM185B, RALB, RNU4ATAC, ENSG00000265451, NIFK, MAP3K2, MAP3K2-DT, AC068282.2, SFT2D3, SAP130, HS6ST1, PTPN18, FAM168B, MGAT5, QTMAN, ACVR2A, ORC4, MBD5, EPC2, LYPD6, TANC1, MARCHF7, AC009961.1,
CERS6, DCAF17, METTL8, CYBRD1, PDK1, ENSG00000225205, OLA1, GPR155, ENSG00000226853, NFE2L2, AC079305.1, AGPS, AGPS-DT, OSBPL6, CHROMR, PRKRA, PJVK, UBE2E3, ENSG00000236153, ITGA4, ITPRID2, ENSG00000260742, NUP35, NEMP2, NEMP2-DT,
NAB1, AC006460.2, STAT1, NABP1, ENSG00000288900, ANKRD44, ENSG00000225979, SGO2, STRADB, TRAK2, ALS2, ABI2, RAPH1, CREB1, ENSG00000223725, CCNYL1, FZD5, PIKFYVE, RPE, KANSL1L, AC006994.2, CPS1, LANCL1, ATIC, TNS1,
AAMP, PNKD, CTDSP1, AC021016.3, ZFAND2B, DNPEP, DNPEP-AS1, WDFY1, ENSG00000286239, ENSG00000279964, NUCLEOLIN, ARL4C, AGAP1, MLPH, ENSG00000289261, SCLY, ILKAP, PER2, ENSG00000283635, IFT54, GPC1, FARP2, STK25, ENSG00000289555, NRSN2-AS1,
TCF15, SRXN1, SCRT2, ENSG00000270299, PSMF1, AL110114.1, ENSG00000226644, ENSG00000286022, AL121899.4, ZNF343, PTPRA, LZTS3, ENSG00000289183, ATRN, ADISSP, CENPB, MAVS, RNF24, TMEM230, GPCPD1, CRLS1, MCM8-AS1, TMX4, ENSG00000229766, MKKS,
SLX4IP, RBBP9, NAA20, CFAP61, CRNKL1, KIZ, GZF1, ABHD12, PDRG1, POFUT1, PLAGL2, CDK5RAP1, ENSG00000288878, CBFA2T2, ZNF341, LOC124904890, RALY, RALY-AS1, AHCY, DYNLRB1, MAP1LC3A, PIGU, NCOA6, SPAG4, RBM39,
ENSG00000289872, PHF20, DLGAP4, TGIF2, DLGAP4-AS1, RAB5IF, MANBAL, BLCAP, CTNNBL1, ACTR5, MAFB, PLCG1, PLCG1-AS1, B4GALT5, SLC9A8, CEBPB-AS1, PTPN1, BCAS4, ADNP, ADNP-AS1, KCNG1, PFDN4, MIMS2, PCK1, PMEPA1,
NKILA, NELFCD, ENSG00000285091, PRELID3B, PPP1R3D, PSMA7, SS18L1, ARFRP1, ZGPAT, ENSG00000273154, BTG3, C21orf91, ENSG00000156273, SOD1, ENSG00000234509, SYNJ1, PAXBP1-AS1, TMEM50B, ITSN1, CRYZL1, SLC5A3, MRPS6, ENSG00000272657, CBR3-AS1, HLCS,
TTC3, PIGP, PSMG1, AF129408.1, GET1, GET1-SH3BGR, BACE2, MIR3197, RSPH1, RSPH1-DT, NDUFV3, PKNOX1, HSF2BP, RRP1B, PDXK, RRP1, TRAPPC10, PFKL, CFAP410, AP001062.2, SUMO3, MTCO1P3, SLC19A1, MCM3AP, YBEY,
PRMT2, HDHD5, HDHD5-AS1, MICAL3, HIRA, MRPL40, UFD1-AS1, C22orf39, TANGO2, PRODHLP, DGCR6L, AC007663.3, KLHL22, LZTR1, AC002470.1, THAP7, THAP7-AS1, YPEL1, MAPK1, ZNF280B, GNAZ, ZNF70, CABIN1, SPECC1L, ENSG00000215464,
SPECC1L-ADORA2A, CRYBB2P1, TTC28, ZNRF3, GAS2L1, NIPSNAP1, SF3A1, CCDC157, MTFP1, MORC2, TUG1, PATZ1, DEPDC5, ENSG00000285404, YWHAH, YWHAH-AS1, TOM1, AL008635.1, PDXP-DT, PDXP, LGALS1, TRIOBP, GCAT, ANKRD54, MIR658,
PLA2G6, CBY1, FAM227A, JOSD1, SUN2, CBX6, SGSM3, RBX1, EP300-AS1, TEF, PMM1, DESI1, XRCC6, MEI1, CCDC134, WBP2NL, SMDT1, NDUFA6, NDUFA6-DT, AL021878.2, RRP7BP, PACSIN2, TTLL12, SAMM50, SIRAL2,
WNT7B, LOC124905134, ENSG00000235159, ENSG00000289044, CDPF1, ENSG00000289858, ZBED4, ALG12, CRELD2, PIM3, SELENOO, TRABD-AS1, HDAC10, CHKB, CHKB-DT, RABL2B, RPL23AP82, TRNT1, SETMAR, LOC124906209, BHLHE40, ENSG00000291007, VHL, SEC13, ATG7,
RAF1, ENSG00000290072, RPL32, IQSEC1, CAPN7, COL6A4P1, ANKRD28, AC090945.1, KAT2B, NR1D2, NKIRAS1, THRB, ENSG00000228791, SLC4A7, CMC1, DYNC1LI1, GLB1, TMPPE, LRRFIP2, ENSG00000290046, PLCD1, ACVR2B, CTNNB1, NKTR, TCAIM,
AC104187.1, LARS2, LZTFL1, AC099782.2, PTPN23, PTPN23-DT, SCAP, NME6, ENSG00000289043, TREX1, PFKFB4, CELSR3, ENSG00000228350, WDR6, RHOA, TCTA, ENSG00000290318, NICN1, ENSG00000283189, DAG1, BSN, BSN-DT, APEH, RBM6, MIR5787,
IFRD2, HYAL3, NAA80, ENSG00000235058, NPRL2, CYB561D2, ENSG00000272104, RBM15B, RAD54L2, TEX264, LOC124906237, DUSP7, TWF2-DT, TWF2, WDR82, PHF7, BAP1, UQCC5, GLT8D1, SPCS1, STIMATE, STIMATE-MUSTN1, CCDC66, TASOR, APPL1,
HESX1, DENND6A, DENND6A-DT, KCTD6, AC116036.2, CFAP20DC, ENSG00000243295, THOC7, SCAANT1, MAGI1, LRIG1, EOGT, ENSG00000244513, TMF1, UBA3, MITF, FOXP1, PPP4R2, FAM86DP, LINC02018, CRYBG3, ENSG00000282527, ST3GAL6, ENSG00000239445, TBC1D23,
AC129803.1, NFKBIZ, CD47, BOC, B4GALT4, TMEM39A, GSK3B, GSK3B-DT, PDIA5, SLC41A3, SLC41A3-AS1, LOC105374088, ZXDC, CHCHD6, SEC61A1, EEFSEC, RUVBL1, RAB43, TMCC1, TMCC1-DT, FAM86HP, ATP2C1, ASTE1, NEK11, DNAJC13,
CDV3, EPHB1, PCCB, CEP70, RASA2, ATP1B3, PLS1, DIPK2A, PLSCR4, COMMD2, PFN2, TSC22D2, GMPS, TIPARP, LINC00886, CCNL1, AC092944.1, IQCJ-SCHIP1, PPM1L, ENSG00000260572, NMD3, LINC01322, SERPINI1, SKIL, FNDC3B,
ZNF639, LAMP3, ENSG00000272721, AC131235.3, AP2M1, EPHB3, IGF2BP2, CLDN1, IL1RAP, CCDC50, UTS2B, OPA1, EEF1A1P23, ATP13A3, ENSG00000233058, LINC01972, LINC01968, XXYLT1, PPP1R2, AC069213.1, ENSG00000224614, UBXN7, PAK2, SENP5, ENSG00000289446,
NCBP2, NCBP2AS2, FYTTD1, ABCA11P, PCGF3, FGFRL1, CTBP1, CTBP1-DT, AC147067.1, FAM53A, MXD4, FAM193A, RGS12, JAKMIP1, C4orf50, JAKMIP1-DT, WFS1, MAN2B2, KIAA0232, TBC1D14, AC097382.3, GRPEL1, ABLIM2, ENSG00000290015, ACOX3,
WDR1, ENSG00000289865, RAB28, CPEB2, CPEB2-DT, QDPR, ANAPC4, STIM2, STIM2-AS1, PGM2, KLF3, ENSG00000231160, FAM114A1, MIR574, UGDH, UGDH-AS1, DCUN1D4, SNORA26, DANCR, LOC107986281, MIR4449, AC104066.4, RASL11B, LNX1-AS2, CHIC2,
ENSG00000287534, SRD5A3, ENSG00000288695, TMEM165, SRD5A3-AS1, CLOCK, ANKRD17, ANKRD17-DT, RCHY1, THAP6, G3BP2, NAAA, SCARB2, FAM47E, CCNG2, CFAP299, AFF1, PKD2, AC131944.1, ENSG00000289034, HERC5, HERC3, TSPAN5, ENSG00000260641, METAP1,
DNAJB14, PPP3CA, PPP3CA-DT, CENPE, PPA2, SGMS2, CYP2U1, MCUB, CASP6, ENSG00000288913, AP1AR, ENSG00000260526, TIFA, GTF2IP12, ENSG00000291203, LARP1B, PCDH10, PCDH10-DT, ELF2, ENSG00000288785, USP38, USP38-DT, GAB1, OTUD4, SLC10A7,
ENSG00000288998, ARHGAP10, LRBA, FBXW7, MIR4453HG, MIR4453, ARFIP1, TIGD4, FHDC1, ENSG00000287642, LRAT, FNIP2, NAF1, TMA16, SH3RF1, CYP4V2, FLJ38576, FAT1, SDHA, CCDC127, ENSG00000260774, ENSG00000286001, CLPTM1L, ENSG00000286388, LPCAT1,
NDUFS6, MRPL36, ICE1, ICE1-DT, MED10, ENSG00000287031, CTNND2, DNAH5, OTULINL, OTULIN, OTULIN-DT, ANKH, ENSG00000272057, MYO10, GUSBP1, MTMR12, RAI14, RICTOR, ENSG00000289196, PTGER4, ENSG00000289540, HMGCS1, PELO, ITGA1, PLPP1,
IL6ST, IL6ST-DT, PLK2, SREK1, AC025442.1, MAST4, CCNB1, AC010273.2, KGD4, OCLN, BDP1, BTF3, ENSG00000272525, ANKRA2, UTP15, ENC1, F2RL1, ENSG00000289924, WDR41, TBCA, MSH3, DHFR, SSBP2, ATG10, CCNH,
ENSG00000285190, ARRDC3-AS1, RFESD, CAST, CHD1, LOC100289230, MACIR, NUDT12, NREP, ENSG00000224032, SNORA13, TRIM36, PRR16, SRFBP1, SNX2, AC113398.2, SLC12A2, SLC12A2-DT, ISOC1, CHSY3, CDC42SE2, FNIP1, ENSG00000273217, ENSG00000279584, ENSG00000197536,
ENSG00000283782, IRF1, SAR1B, SEC24A, MACROH2A1, AC026691.1, SMAD5, ENSG00000275646, EGR1, ENSG00000289267, SIL1, PAIP2, CXXC5, PURA, LOC124900193, CYSTM1, PCDHB11, DIAPH1, ENSG00000228737, ARHGAP26, LARS1, RBM27, RBM27-POU4F3, DPYSL3, AC116312.1,
RPS14, RBM22, ZNF300, GPX3, GM2A, LARP1, CNOT8, FAXDC2, EBF1, LINC02202, RNF145, AC134043.2, KCNIP1, KCNIP1-AS1, RANBP17, DUSP1, LOC105377730, SFXN1, CLTB, FAF2, UIMC1, NSD1, GRK6, PDLIM7, B4GALT7,
RMND5B, ZNF454, ZNF354C, ADAMTS2, MGAT4B, RNF130, RACK1, DUSP22, ENSG00000287265, GMDS, GMDS-DT, WRNIP1, LINC01011, NQO2, NQO2-AS1, ENSG00000272277, BPHL, ENSG00000270504, CDYL, CDYL-AS1, RPP40, LYRM4-AS1, TXNDC5, SLC35B3, ENSG00000285219,
TMEM14B, TMEM14B-DT, ENSG00000272162, SMIM13, TMEM170B, HIVEP1, GFOD1, SIRT5, RANBP9, DTNBP1, NHLRC1, TPMT, KDM1B, ID4, MBOAT1, ENSG00000227803, ENSG00000290055, LINC00240, ENSG00000287966, GPR89P, H4C11, H4C12, LINC01623, ENSG00000224157, HCG15,
HLA-F, ENSG00000225864, HLA-F-AS1, ENSG00000227758, ENSG00000273340, TRIM26, TRIM39, HCG18, ENSG00000270604, PRR3, GNL1, FLOT1, ENSG00000272273, VARS2, MICA, MICB, DDX39B, DDX39B-AS1, SNORD84, ZBTB12, SKIC2, NELFE, RNF5, AGPAT1, TAP1,
PSMB9, MIR219A1, RING1, ENSG00000288751, RGL2, ENSG00000289100, ZBTB22, UQCC2, GRM4, SMIM29, SMIM29-AS1, NUDT3, BLTP3A, ZNF76, FANCE, SRPK1, BRPF3, ENSG00000246982, CDKN1A, DINOL, C6orf89, MTCH1, SAYSD1, KCNK5, ENSG00000124593,
FRS3, PRICKLE4, UBR2, GNMT, PPP2R5D, PPP2R5D-DT, KLHDC3, MEA1, CUL9, ZNF318, ENSG00000287055, XPO5, POLH, TMEM63B, MRPL14, MYMX, TRAM2, TRAM2-AS1, ENSG00000216775, LOC730101, GSTA4, RN7SK, GCLC, RAB23, LINC00680,
LOC101927293, ENSG00000283352, PTP4A1, AL135905.1, LOC128125822, SMAP1, SLC17A5, TBX18, ENSG00000111850, PM20D2, PM20D2-AS1, EPHA7, ENSG00000287683, MANEA, MANEA-DT, USP45, ASCC3, ENSG00000260000, LIN28B, LIN28B-AS1, RTN4IP1, QRSL1, OSTM1, SNX3, ENSG00000286562,
FOXO3, ARMC2, CD164, AL359711.2, SMPD2, PPIL6, ZBTB24, ZBTB24-DT, WASF1, CDC40, HDAC2, ENSG00000228624, NT5DC1, LOC124901385, MAN1A1, AL078600.1, HEY2, HEY2-AS1, NCOA7, EPB41L2, SGK1, HBS1L, LOC124901405, MAP3K5, HECA,
LINC01625, HIVEP2, ENSG00000232618, AIG1, ENSG00000229017, PEX3, ADAT2, RNA5SP221, FBXO30, EPM2A-DT, RAB32, SAMD5, LRP11, RAET1E-AS1, ULBP3, ESR1, TFB1M, SNX9, SYNJ2, TMEM181, EZR, WTAP, ACAT2, SOD2-OT1, SOD2,
PACRG, PRKN, RPS6KA2, LINC00574, FAM20C, GPR146, ZFAND2A, ZFAND2A-DT, MICALL2, ENSG00000225981, INTS1, PSMG3, PSMG3-AS1, SNX8, CHST12, LFNG, IQCE, SDK1, RADIL, LINC02983, ENSG00000273084, ACTB, EIF2AK1, CYTH3, ZDHHC4,
ZNF12, C1GALT1, MIOS, ENSG00000272894, MEOX2, ANKMY2, BZW2, SNHG26, OSBPL3, ENSG00000288962, HOXA1, HOTAIRM1, ENSG00000276528, HOXA4, TAX1BP1, TAX1BP1-AS1, ZNRF2, FKBP9, NT5C3A, DPY19L1, ENSG00000287249, HERPUD2, HERPUD2-AS1, EEPD1, VPS41,
LOC100422519, ENSG00000233225, C7orf25, POLR2J4, ENSG00000273432, ENSG00000290872, POLD2, LANCL2, NIPSNAP2, CCT6A, PSPH, SUMF2, ENSG00000272693, LINC03006, VKORC1L1, ASL, TPST1, RABGEF1P1, KCTD7, ENSG00000284461, LOC100996437, RABGEF1, AC027644.3, AUTS2, CT66,
NSUN5, BCL7B, TBL2, ELN, LIMK1, EIF4H, GTF2IRD1, GTF2I, PMS2P3, HIP1, RHBDD2, YWHAG, CCDC146, ENSG00000214439, ENSG00000291121, RSBN1L, APTR, STEAP2, STEAP2-AS1, FZD1, MTERF1, LOC112267986, FAM133B, SLC25A13, SMURF1,
ARPC1A, ENSG00000284292, LOC105375421, ARPC1B, PTCD1, CPSF4, TAF6, CNPY4, STAG3, GPC2, PMS2P1, ENSG00000272752, ENSG00000290682, PCOLCE, GNB2, AP1S1, IFT22, ALKBH4, LRWD1, MIR5090, POLR2J3-UPK3BL2, POLR2J3, FBXL13, ARMC10, NAPEPLD,
DNAJC2, PSMC2, ORC5, NAMPT, NAMPT-AS1, PRKAR2B, CBLL1, CBLL1-AS1, DOCK4, ZNF277, SMIM30, ENSG00000289630, MDFIC, TES, CADPS2, WASL, WASL-DT, GPR37, ZNF800, PRRT4, HILPDA, HILPDA-AS1, ENSG00000273184, CALU, STRIP2,
NRF1, AC078846.1, KLHDC10, CEP41, SLC35B4, AKR1B1, STMP1, MTPN, PTN, PARP12, KDM7A, KDM7A-DT, MKRN1, BRAF, TRBV6-5, CNTNAP2, ENSG00000286171, AC073140.2, ZNF398, ZNF282, ZNF783, ZNF862, REPIN1, ZNF775, CDK5,
ABCF2, ABCF2-H2BK1, GALNT11, Metazoa_SRP, INSIG1, INSIG1-DT, RNF32, RNF32-DT, LMBR1, UBE3C, CLN8, CLN8-AS1, KBTBD11-OT1, ARHGEF10, FAM86B3P, CLDN23, MFHAS1, CTSB, LONRF1, VPS37A, CNOT7, ATP6V1B2, LZTS1, NUDT18, PPP3CC,
ENTPD4, ENSG00000253390, EBF2, BNIP3L, SDAD1P1, EXTL3, KIF13B, DUSP4, ENSG00000285601, SARAF, AC044849.1, GSR, PPP2CB, TTI2, SNORD13, ERLIN2, LOC102723701, ADGRA2, EIF4EBP1, BAG4, LSM1, DDHD2, AC084024.4, NSD3, AC087623.2,
LETM2, FGFR1, TACC1, GOLGA7, GPAT4, ENSG00000253133, ANK1, KAT6A, ENSG00000271938, ENSG00000289603, AP3M2, AC103724.3, IKBKB, IKBKB-DT, RNF170, HOOK3, MIR4469, FNTA, POMK, CLXN, MRPL15, TGS1, TMEM68, CHD7, TTPA,
ENSG00000272192, RRS1, RRS1-DT, CSPP1, COPS5, STAU2, UBE2W, ENSG00000258677, ENSG00000286113, GDAP1, PKIA, AC012533.1, RIPK2, PARAIL, NBN, CIBAR1, CIBAR1-DT, PLEKHF2, CFAP418, CFAP418-AS1, SDC2, MTDH, AP002982.2, POP1, RIDA,
STK3, RNF19A, PABPC1, ZNF706, RRM2B, ENSG00000246263, ZFPM2, TNFRSF11B, AC016405.2, C8orf76, ZHX1, RNF139, RNF139-DT, ZNF572, NSMCE2, WASHC5, CYRIB, ENSG00000253720, ASAP1, NDRG1, ST3GAL1, ENSG00000261220, ENSG00000289050, AC083843.2, ENSG00000289405,
PTK2, ENSG00000253196, LY6E, ENSG00000247317, MINCR, ZNF696, ENSG00000272172, RHPN1, RHPN1-AS1, AC067930.3, MROH6, GFUS, SCRIB, PLEC, CYC1, HGH1, HSF1, BOP1, ADCK5, VPS28, ZFTRAF1, AC084125.1, C8orf82, ZNF251, ZNF517,
ZNF7, KANK1, DMRT2, SMARCA2, CDC37L1, CDC37L1-DT, AK3, AL353151.2, JAK2, RIC1, INCR1, UHRF2, DMAC1, ENSG00000215237, ENSG00000291185, DENND4C, RPS6, ACER2, AL391834.3, MLLT3, CDKN2A, CDKN2B-AS1, AL449423.1, CDKN2B, TZMP1,
SMU1, UBE2R2, DCAF12, MYORG, ATOSB, RUSC2, CREB3, TLN1, MIR6853, RECK, GNE, GRHPR, ALDH1B1, FXN, ENSG00000285130, TJP2, APBA1, AL162412.1, PTAR1, CARNMT1, NMRK1, OSTF1, RFK, PRUNE2, GNAQ,
PSAT1, RASEF, AL353743.2, KIF27P2, ISCA1, GAS1, GAS1RR, MIR3153, SEMA4D, NFIL3, CARD19, LOC101927993, AOPEP, AL157936.1, ERCC6L2-AS1, ERCC6L2, AL133477.2, HABP4, AL590705.1, ENSG00000254483, SUGT1P4-STRA6LP, TGFBR1, NR4A3, NIPSNAP3A, SLC44A1,
TMEM38B, UGCG, PTBP3, ALAD, AL138895.1, TMEM268, MEGF9, RAB14, STOM, LOC102723324, DENND1A, STXBP1, ST6GALNAC4, EEIG1, SLC27A4, SPTAN1, LOC101929270, SET, SPOUT1, NUP188, DOLK, SH3GLB2, IER5L, TOR1A, NCS1,
ABL1, LOC128092248, ENSG00000289000, SETX, TSC1, GFI1B, MIR548AW, SURF6, MED22, RPL7A, SURF1, SURF2, SURF4, STKLD1, VAV2, BRD3OS, WDR5, ENSG00000273249, CAMSAP1, ENSG00000238058, TMEM250, QSOX2, SNAPC4, SEC16A, C9orf163,
TMEM141, ENSG00000272896, TRAF2, MIR4479, FBXW5, C8G, ENSG00000148362, SSNA1, ANAPC2, TPRN, TUBB4B, NELFB, EHMT1, ARRDC1-AS1, MT-ND3, MT-ND4, MT-CO3, MT-TG, MT-TR, MT-ND4L, GTPBP6, SLC25A6, ENSG00000169093, STS, PUDP,
MIR4767, PRPS2, RAB9A, RBBP7, REPS2, SCML2, CDKL5, RPS6KA3, KLHL15, PDK3, TMEM47, MED14, ENSG00000234636, CASK, KDM6A, USP11, FTSJ1, WAS, HDAC6, SYP, PPP1R3F, SPIN4, AR, SNX12, PGK1,
TRMT2B, ENSG00000231643, TMSB15B, ENSG00000231728, ENSG00000288597, FAM199X, MORC4, NXT2, AMOT, SLC25A5, SLC25A5-AS1, ZBTB33, RBMX2, HPRT1, FMR1, FMR1-AS1, ENSG00000274086, CD99L2, VMA21, AF274853.1, NSDHL, CETN2, ZNF185, ENSG00000063587

Transcription factor: E2F4 (E2F transcription factor 4)
